Gene set: Antibacterial Innate Immune Response (GO:0140367)
Species: Homo sapiens
Database: Enrichr library GO Biological Process 2026
Set type: genes annotated to a Gene Ontology biological process
Resource: http://www.geneontology.org/

Genes (19):
APOL1, CAMP, DCD, DEFB103A, DEFB136, EPX, IL33, LTF, MARCHF2, MPEG1, NFKB1, NOD2, RASGRP4, ROMO1, SLC15A2, TFEB, TLR2, TLR6, UMOD
